Organism: Schizosaccharomyces pombe
Source: PomBase single-locus phenotype annotations

Genes whose perturbation gives this phenotype (51):
- alm1 (nucleoporin Alm1): alm1delta (deletion, microscopy) PMID:10660053
- bgs2 (spore wall 1,3-beta-glucan synthase catalytic subunit Bgs2): bgs2::his3 (disruption, Null, microscopy) PMID:11069657
- byr2 (MAP kinase kinase kinase Byr2): byr2delta (deletion, Other) PMID:9315645
- cam1 (calmodulin): cam1-22,117 (amino_acid_mutation, Not assayed or wild type, cell growth assay) PMID:20833892; cam1-22 (amino_acid_mutation, Not assayed or wild type, microscopy) PMID:20833892
- cdt2 (WD repeat protein Cdt2): cdt2delta (deletion, microscopy) PMID:24727291
- csn1 (COP9/signalosome complex subunit Csn1): csn1delta (deletion, microscopy) PMID:24727291
- csn2 (COP9/signalosome complex subunit Csn2): csn2delta (deletion, microscopy) PMID:24727291
- cut12 (protein Cut12): cut12-1 (partial_amino_acid_deletion, Not assayed or wild type, microscopy) PMID:22438582
- dma1 (mitotic spindle checkpoint ubiquitin ligase Dma1): dma1deltaRF (partial_amino_acid_deletion, Not assayed or wild type, microscopy) PMID:20826461; dma1deltaFHA (partial_amino_acid_deletion, Not assayed or wild type, microscopy) PMID:20826461
- dms1 (protein Dms1): dms1delta (deletion, microscopy) PMID:24727291
- erg2 (C-8 sterol isomerase Erg2): erg2delta (deletion, microscopy) PMID:21832151
- erp2 (COPII-coated vesicle-associated protein Erp2/3/4): erp2delta (deletion, microscopy) PMID:24727291
- erp5 (COPII-coated vesicle-associated protein Erp5/Erp6): erp5delta (deletion, microscopy) PMID:24727291
- gaf1 (DNA-binding transcription factor, nutrient sensing, zf-GATA-type Gaf1): gaf1+ (wild_type, Overexpression, cell growth assay) PMID:22900017
- gpa1 (G-protein alpha subunit): gpa1delta (deletion, Other) PMID:9315645
- map1 (DNA-binding transcription factor, MADS-box Map1): map1delta (deletion, cell growth assay) PMID:17248713
- mat1-Mi (M-specific transcription factor Mi): mat1-Midelta (deletion, microscopy) PMID:2900761
- mat2-Pi (silenced P-specific polypeptide Pi): mat2-Pidelta (deletion, microscopy) PMID:2900761; mei1-B102 (unknown, Not assayed or wild type, cell growth assay) PMID:6948995
- mei2 (RNA-binding protein Mei2): mei2-F644A (amino_acid_mutation, Not assayed or wild type, cell growth assay) PMID:9062192; mei2-F644A (amino_acid_mutation, Not assayed or wild type, cell growth assay) PMID:7520368; mei2delta (deletion, microscopy) PMID:24727291; 2 more
- mei3 (meiosis inducing protein Mei3;protein Mei3): mei3-promoter-delta5 (partial_nucleotide_deletion, Not assayed or wild type, cell growth assay) PMID:9819418; mei3-14delta5 (partial_amino_acid_deletion, Not assayed or wild type, cell growth assay) PMID:3034608; mei3-promoter-d3 (nucleotide_mutation, Not assayed or wild type, cell growth assay) PMID:9819418; 3 more
- mei4 (DNA-binding forkhead transcription factor, meiotic Mei4): mei4delta (deletion, microscopy) PMID:24727291
- mes1 (protein Mes1): mes1delta (deletion, microscopy) PMID:24727291; mes1delta (deletion, microscopy) PMID:15791259
- meu10 (GPI-anchored protein Meu10): meu10delta (deletion, cell growth assay) PMID:11895484
- meu14: meu14delta (deletion, microscopy) PMID:12759375
- myo1 (myosin I myo1): myo1delta (deletion, microscopy) PMID:11260263
- neo1 (flippase Neo1): neo1delta (deletion, microscopy) PMID:24727291
- pcp1 (gamma tubulin complex linker, pericentrin/kendrin Pcp1): pcp1-18 (amino_acid_mutation, Not assayed or wild type, microscopy) PMID:22438582
- sme2 (ncRNA): sme2-5' (partial_nucleotide_deletion, Not assayed or wild type, Other) PMID:24920274; sme2delta (deletion, cell growth assay) PMID:23980030; sme2delta (deletion, microscopy) PMID:23658229; 3 more
- spe2 (adenosylmethionine decarboxylase Spe2): spe2delta (deletion, microscopy) PMID:24727291
- spn2 (septin spn2): spn2delta (deletion, microscopy) PMID:24727291
- spo13 (protein Spo13): spo13-B82 (unknown, Not assayed or wild type, microscopy) PMID:3442824; spo13- (unknown, Not assayed or wild type, microscopy) PMID:1417417
- spo14 (GDP/GTP exchange factor Spo14): spo14-B221 (nucleotide_mutation, Not assayed or wild type, microscopy) PMID:3442824; spo14-B221 (nucleotide_mutation, Not assayed or wild type, microscopy) PMID:12631727; spo14- (unknown, Not assayed or wild type, microscopy) PMID:1417417
- spo15 (mitotic and meiotic spindle pole body protein, gamma tubulin complex linker-related Spo15): spo15delta (deletion, microscopy) PMID:24727291; spo15::ura4+ (disruption, Not assayed or wild type, microscopy) PMID:10639340; spo15- (unknown, Not assayed or wild type, microscopy) PMID:1417417; 1 more
- spo2 (protein Spo2): spo2- (unknown, Not assayed or wild type, microscopy) PMID:1417417; spo2-B1 (unknown, Not assayed or wild type, microscopy) PMID:3442824
- spo20 (phosphatidylinositol/phosphatidylcholine transfer protein Spo20): spo20-KC104 (amino_acid_mutation, Not assayed or wild type, microscopy) PMID:3442824; spo20- (unknown, Not assayed or wild type, microscopy) PMID:1417417
- spo3: spo3delta (deletion, microscopy) PMID:24727291; spo3delta (deletion, Other) PMID:11739793; spo3-B3 (unknown, Not assayed or wild type, microscopy) PMID:3442824; 2 more
- spo4 (serine/threonine protein kinase (DDK family) Spo4): spo4delta (deletion, microscopy) PMID:24727291; spo4-B4 (unknown, Not assayed or wild type, microscopy) PMID:3442824; spo4- (unknown, Not assayed or wild type, microscopy) PMID:1417417
- spo5 (meiotic RNA-binding protein 1): spo5-B37 (unknown, Not assayed or wild type, microscopy) PMID:3442824; spo5delta (deletion, microscopy) PMID:24727291; spo5- (unknown, Not assayed or wild type, microscopy) PMID:1417417
- spo6 (Spo4-Spo6 kinase complex regulatory subunit Spo6): spo6- (unknown, Not assayed or wild type, microscopy) PMID:1417417; spo6-B79 (unknown, Not assayed or wild type, microscopy) PMID:3442824; spo6delta (deletion, microscopy) PMID:10886372
- spo7 (ArfGEF Spo7): spo7delta (deletion, microscopy) PMID:24727291
- srm1 (spermidine synthase): srm1delta (deletion, microscopy) PMID:24727291
- ste11 (DNA-binding transcription factor Ste11): ste11delta (deletion, microscopy) PMID:22144909; aff1-312 (unknown, Not assayed or wild type, cell growth assay) PMID:3185514
- ste4 (MAPK cascade adaptor protein Ste4): ste4delta (deletion, Other) PMID:9315645
- swi1 (replication fork protection complex subunit Swi1): swi1-111 (unknown, Not assayed or wild type, Other) PMID:26201080
- swi3 (replication fork protection complex subunit Swi3): swi3-146 (unknown, Not assayed or wild type, Other) PMID:26201080
- thi1 (DNA-binding transcription factor Thi1): thi1delta (deletion, microscopy) PMID:16874521
- tif308 (translation initiation factor eIF3h (p40)): tif308delta (deletion, microscopy) PMID:19061185
- tpp1 (trehalose-6-phosphate phosphatase Tpp1): tpp1delta (deletion, microscopy) PMID:24727291
- ubi4 (ubiquitin): ubi4-H45 (amino_acid_mutation, Not assayed or wild type, microscopy) PMID:10623474; ubi4delta (deletion, microscopy) PMID:10623474
- ufd1 (Hrd1 ubiquitin ligase complex subunit Ufd1): ufd1-E213->STOP (partial_amino_acid_deletion, Not assayed or wild type, cell growth assay) PMID:12827445
- vps33 (tethering complex ATP-binding subunit VPS33): vps33delta (deletion, microscopy) PMID:12868054

Further genes annotated to more specific terms (1):
- SPOM_SPCC417.09C (transcription factor)

Phenotype: abolished sporulation
A cellular process phenotype in which ascospore formation does not occur.
Identifier: FYPO:0000583
Synonyms: absent sporulation; ascospore formation abolished; sporulation abolished
Parent terms: is a abnormal sporulation
Child terms with annotated genes: abolished sporulation during sulfur starvation (1); abolished sporulation during nitrogen starvation (2)
